# phospholipid-translocating ATPase complex

Organism: Escherichia coli K-12
Source: Gene Ontology annotations
Aspect: cellular component
Evidence codes: IBA biological aspect of ancestor; IPI physical interaction

A protein complex that functions as a phospholipid-translocating P-Type ATPase.

Genes annotated directly (4):
- mlaE (intermembrane phospholipid transport system, integral membrane subunit MlaE): part of, IPI PMID:27529189
- mlaF (intermembrane phospholipid transport system, ATP binding subunit MlaF): part of, IPI PMID:27529189; IBA
- mlaD (intermembrane phospholipid transport system, substrate binding protein MlaD): part of, IPI PMID:27529189
- mlaB (intermembrane phospholipid transport system protein MlaB): part of, IPI PMID:27529189; IBA

Identifier: GO:1990531
Synonyms: aminophospholipid translocase complex; APLT complex; P4-ATPase complex; phospholipid flippase complex
Parent terms: is a transporter complex
